Organism: Homo sapiens
Source: Human Protein Atlas

Genes (286):
FBXO45, AMELY, LIPM, ARSI, DEFB123, AOC1, OTOL1, PEBP4, WFDC2, DEFB1, BPIFC, ARSK, DEFB103B, WFIKKN2, QRFP, DNASE1L2, EPDR1, KRTDAP, OTOGL, SSC5D, FSTL3, SCGB1D2, MSTN, SULF1, DEFB103A,
KLK13, ADISSP, CDSN, HHIP, NTF3, NPVF, FGF7, ODAPH, IHH, SEMA3E, RNASE7, SCGB2A1, BPIFB3, CPA4, MAMDC2, TMPRSS2, LCN15, SCGB3A2, NECTIN4, PRXL2A, KLK14, AGER, DKK1, KRT10, NDNF,
CPXM1, CLUL1, BPIFB1, SCN1B, OTOG, SPINK9, FGF18, OTOA, PSORS1C2, SLIT2, DMBT1, MISO1, SCGB1D4, FGFBP1, RSPO4, NPB, S100A13, GLB1L2, OC90, SFTPA2, ADAMTSL1, LRRC17, AMN, PI15, PLA2G10,
FGF8, SPARCL1, PSPN, CGB2, PCSK1, SLIT3, IBSP, FGF20, KLK11, FDCSP, MUC16, CGB7, CEACAM16, ARSJ, NELL1, SCGB1A1, OVCH1, OLFM2, APLN, TECTA, ART5, ADAMTSL2, ANGPTL5, SEMA3A, LCN1,
RTBDN, FGF4, WFDC12, SFRP5, OMD, BRINP2, DSPP, TG, FGF10, CRIPTO, KLK9, FAM20C, NBL1, CEMIP, SLURP2, PTHLH, PGLYRP3, CTHRC1, OTOR, GRP, CHRDL1, APELA, PRSS16, LIPK, STC1,
TAFA3, TMPRSS4, FAM180B, IMPG2, ABI3BP, SFTPD, EMID1, PLA1A, NCAM1, PENK, SFTPB, RS1, OTOS, DCD, EYS, HTRA3, OBP2B, RBP3, ARSF, OPTC, SFTPA1, FGF16, BPIFA1, FAM20A, MUC4,
FRZB, NRP2, WFIKKN1, MUC5B, KLK8, SPINK7, WFDC5, SULF2, NMU, ARTN, SFRP1, TRH, C5orf46, TSPEAR, PLA2G2D, RSPO2, CHRD, CRLF1, LEFTY2, CRISP3, SEMA3B, NRP1, DEFB124, SCGB2B2, KLK6,
MUCL1, TNFRSF11B, GDF10, KLK5, HHIPL1, PAM, VWA3A, DAND5, AMTN, OBP2A, SCGB1D1, ISM1, ADAMDEC1, BMP15, FAM3C, BPIFB6, CCN2, ULBP2, SERPINE3, SCGB1C2, IDE, MSMP, SFN, DKK2, SFTPC,
SLURP1, AADACL2, DEFB4A, UMOD, CR1L, A2ML1, IMPG1, TMPRSS11E, FGF9, OSTN, CLEC11A, SEMA3D, COCH, FGF6, SFTA2, IGFL3, ENDOU, ANGPTL7, KLK12, FCGBP, NECTIN1, LIPN, KLK10, MUC1, IGFL2,
PLA2G5, FGF2, VSTM2A, ADAMTSL3, S100A7, TMPRSS13, BRINP3, DKK4, KCP, DEFB4B, SEMA3C, LIF, FGF1, NTF4, SPINK5, LYPD6, DMKN, GDNF, STC2, DKK3, IGFL1, TECTB, LEFTY1, LCN2, BMP3,
CDNF, NAPSA, AMELX, NGF, COL6A5, OPRPN, SERPINA12, BPIFB2, AMBN, PIP, CST6, SFRP2, PCSK2, PRSS22, EPGN, DIPK2A, PGLYRP4, PRG3, DEFB131A, FGF22, GHRH, ADCYAP1, KLK7, OGN, LRP8,
GDF7, CD99L2, CYTL1, NRG2, LYG1, FAM237B, PRSS53, LYG2, HHIPL2, GPR15LG, DHRS7C

Gene class: Secreted in other tissues
